Organism: Caenorhabditis elegans
Source: Gene Ontology annotations
Aspect: biological process
Evidence codes: IBA biological aspect of ancestor

Genes annotated directly (1):
- nhr-6 (Nuclear hormone receptor family member nhr-6): involved in, IBA

GO term: cellular response to corticotropin-releasing hormone stimulus
Any process that results in a change in state or activity of a cell (in terms of movement, secretion, enzyme production, gene expression, etc.) as a result of a corticotropin-releasing hormone stimulus. Corticotropin-releasing hormone is a peptide hormone involved in the stress response.
Identifier: GO:0071376
Synonyms: cellular response to corticoliberin stimulus; cellular response to corticotropin-releasing factor stimulus; cellular response to CRF stimulus; cellular response to CRH stimulus
Parent terms: is a response to corticotropin-releasing hormone; is a cellular response to peptide hormone stimulus
